Organism: Saccharomyces cerevisiae S288C
Source: Alliance of Genome Resources disease annotations
Evidence codes: IEA electronic annotation

Associated genes (5):
- OCT1 (metalloendopeptidase): implicated via orthology, IEA based on Mipep (Mmu)
- PAH1 (phosphatidate phosphatase PAH1): implicated via orthology, IEA based on Lpin1 (Mmu)
- SLC1 (1-acylglycerol-3-phosphate O-acyltransferase SLC1): implicated via orthology, IEA based on AGPAT2 (Hsa)
- TYE7 (Tye7p): implicated via orthology, IEA based on SREBF1 (Hsa)
- VMA6 (H(+)-transporting V0 sector ATPase subunit d): implicated via orthology, IEA based on Atp6v0d1 (Mmu)

Further genes annotated to more specific terms (9):
- UMP1 (Ump1p)
- PRE4 (proteasome core particle subunit beta 7)
- STE24 (zinc metalloprotease)
- PRE2 (proteasome core particle subunit beta 5)
- PRE3 (proteasome core particle subunit beta 1)
- SEI1 (seipin)
- PUP1 (proteasome core particle subunit beta 2)
- ADD66 (Add66p)
- PCT1 (choline-phosphate cytidylyltransferase)

Disease: lipodystrophy
A connective tissue disease that is characterized by marked reduction, absence, and/or the redistribution of adipose tissue.
Identifier: DOID:811
Synonyms: lipodystrophies
Parent terms: is a lipid metabolism disorder; is a connective tissue disease; is a Metabolic Skin Diseases
Child terms with annotated genes: proteasome-associated autoinflammatory syndrome (6); complete generalized lipodystrophy (4); partial lipodystrophy (1); mandibuloacral dysplasia type B lipodystrophy (1)
